Organism: Homo sapiens
Source: Rat Genome Database disease ontology annotations
Evidence codes: EXP inferred from experiment; IAGP association of genotype and phenotype

Genes annotated directly (1):
- KCNJ2 (potassium inwardly rectifying channel subfamily J member 2): EXP from CTD; IAGP from ClinVar; IAGP from OMIM; 19 more

Disease: Short QT Syndrome 3
Identifier: DOID:9001868
Synonyms: SHORT QT SYNDROME TYPE 3; SQT3
Parent terms: is a short QT syndrome; is a congenital heart disease
